# negative regulation of protein transport

Organism: Homo sapiens
Source: Gene Ontology annotations
Aspect: biological process
Evidence codes: IDA direct assay; IEA electronic annotation; IMP mutant phenotype

Any process that stops, prevents, or reduces the frequency, rate or extent of the directed movement of a protein into, out of or within a cell, or between cells, by means of some agent such as a transporter or pore.

Genes annotated directly (3):
- SNX3 (sorting nexin 3): involved in, IDA PMID:18767904; IEA
- PPM1F (protein phosphatase, Mg2+/Mn2+ dependent 1F): involved in, IMP (has end location cell-cell junction; has input CDH2; part of regulation of protein localization) PMID:24338362
- SNX12 (sorting nexin 12): involved in, IDA (has input EGFR) PMID:22719997; IEA

Further genes annotated to more specific terms (103):
- REST (RE1 silencing transcription factor)
- INS (insulin)
- KCNJ11 (potassium inwardly rectifying channel subfamily J member 11)
- UCP2 (uncoupling protein 2)
- MDFIC (MyoD family inhibitor domain containing)
- NFKBIA (NFKB inhibitor alpha)
- DRD4 (dopamine receptor D4)
- ADTRP (androgen dependent TFPI regulating protein)
- APOD (apolipoprotein D)
- LYPLA1 (lysophospholipase 1)
- ALDH7A1 (aldehyde dehydrogenase 7 family member A1)
- ABCC8 (ATP binding cassette subfamily C member 8)
- CABP1 (calcium binding protein 1)
- MIR148A (microRNA 148a)
- YOD1 (YOD1 deubiquitinase)
- PDE8B (phosphodiesterase 8B)
- ADRA2C (adrenoceptor alpha 2C)
- CD36 (CD36 molecule (CD36 blood group))
- UFM1 (ubiquitin fold modifier 1)
- YWHAE (tyrosine 3-monooxygenase/tryptophan 5-monooxygenase activation protein epsilon)
- RHBDF1 (rhomboid 5 homolog 1)
- CD200 (CD200 molecule)
- CYP51A1 (cytochrome P450 family 51 subfamily A member 1)
- DDI2 (DDI proteasomal shuttling factor 2)
- SVIP (small VCP interacting protein)
- PKDCC (protein kinase domain containing, cytoplasmic)
- DRD3 (dopamine receptor D3)
- ERLEC1 (endoplasmic reticulum lectin 1)
- SUFU (SUFU negative regulator of hedgehog signaling)
- RAB11FIP3 (RAB11 family interacting protein 3)
- IDH2 (isocitrate dehydrogenase (NADP(+)) 2)
- ADRA2A (adrenoceptor alpha 2A)
- SIRT4 (sirtuin 4)
- DERL3 (derlin 3)
- FAM76B (family with sequence similarity 76 member B)
- CSK (C-terminal Src kinase)
- FOXO1 (forkhead box O1)
- MIR146A (microRNA 146a)
- FAM3D (FAM3 metabolism regulating signaling molecule D)
- GNAO1 (G protein subunit alpha o1)
- PRKN (parkin RBR E3 ubiquitin protein ligase)
- HADH (hydroxyacyl-CoA dehydrogenase)
- FRMD4A (FERM domain containing 4A)
- SERGEF (secretion regulating guanine nucleotide exchange factor)
- UBE2J1 (ubiquitin conjugating enzyme E2 J1)
- RSAD2 (radical S-adenosyl methionine domain containing 2)
- INHBB (inhibin subunit beta B)
- UBAC2 (UBA domain containing 2)
- IRS1 (insulin receptor substrate 1)
- SYT4 (synaptotagmin 4)
- CCN3 (cellular communication network factor 3)
- OPRM1 (opioid receptor mu 1)
- JAGN1 (jagunal vesicle mediated transporter 1)
- UBE2G2 (ubiquitin conjugating enzyme E2 G2)
- PIM3 (Pim-3 proto-oncogene, serine/threonine kinase)
- DRD2 (dopamine receptor D2)
- YWHAB (tyrosine 3-monooxygenase/tryptophan 5-monooxygenase activation protein beta)
- GNAZ (G protein subunit alpha z)
- IL12A (interleukin 12A)
- DERL2 (derlin 2)
- LYPLAL1 (lysophospholipase like 1)
- BMP8A (bone morphogenetic protein 8a)
- PSMD9 (proteasome 26S subunit, non-ATPase 9)
- NPFF (neuropeptide FF-amide peptide precursor)
- FERMT1 (FERM domain containing kindlin 1)
- BARD1 (BRCA1 associated RING domain 1)
- ERP29 (endoplasmic reticulum protein 29)
- MIR19A (microRNA 19a)
- MTNR1B (melatonin receptor 1B)
- APOE (apolipoprotein E)
- F2R (coagulation factor II thrombin receptor)
- RHBDF2 (rhomboid 5 homolog 2)
- OS9 (OS9 endoplasmic reticulum lectin)
- PDE1C (phosphodiesterase 1C)
- MIR766 (microRNA 766)
- IL12B (interleukin 12B)
- MIR128-1 (microRNA 128-1)
- EPHA5 (EPH receptor A5)
- SIRT6 (sirtuin 6)
- CHP1 (calcineurin like EF-hand protein 1)
- RANGAP1 (Ran GTPase activating protein 1)
- MIR199A1 (microRNA 199a-1)
- MIR30C1 (microRNA 30c-1)
- RAB11FIP1 (RAB11 family interacting protein 1)
- HMGCR (3-hydroxy-3-methylglutaryl-CoA reductase)
- RAB11FIP5 (RAB11 family interacting protein 5)
- RAB23 (RAB23, member RAS oncogene family)
- SRRM3 (serine/arginine repetitive matrix 3)
- DPH3 (diphthamide biosynthesis 3)
- MIDN (midnolin)
- SP100 (SP100 nuclear body protein)
- CHGA (chromogranin A)
- MIR19B1 (microRNA 19b-1)
- PARK7 (Parkinsonism associated deglycase)
- NMU (neuromedin U)
- SUMO1 (small ubiquitin like modifier 1)
- MIR29B1 (microRNA 29b-1)
- IL1B (interleukin 1 beta)
- KCNB1 (potassium voltage-gated channel subfamily B member 1)
- NR1H3 (nuclear receptor subfamily 1 group H member 3)
- MIR93 (microRNA 93)
- KLF7 (KLF transcription factor 7)
- ANXA13 (annexin A13)

Identifier: GO:0051224
Synonyms: down regulation of protein transport; down-regulation of protein transport; downregulation of protein transport
Parent terms: is a negative regulation of transport; is a regulation of protein transport; is a negative regulation of protein localization; is a negative regulation of establishment of protein localization
Regulates: negatively regulates protein transport
Child terms with annotated genes: negative regulation of Golgi to plasma membrane protein transport (7); negative regulation of protein secretion (66); negative regulation of intracellular protein transport (20); negative regulation of lipoprotein transport (2); negative regulation of retrograde protein transport, ER to cytosol (9)
